negative regulation of epithelial cell apoptotic process
Rattus norvegicus, Gene Ontology annotations

Any process that stops, prevents or reduces the frequency, rate or extent of epithelial cell apoptotic process.

Identifier: GO:1904036
Synonyms: down regulation of epithelial cell apoptotic process; down regulation of epitheliocyte apoptotic process; down-regulation of epithelial cell apoptotic process; down-regulation of epitheliocyte apoptotic process; downregulation of epithelial cell apoptotic process; downregulation of epitheliocyte apoptotic process
Parent terms: is a negative regulation of apoptotic process; is a regulation of epithelial cell apoptotic process
Regulates: negatively regulates epithelial cell apoptotic process
Child terms with annotated genes: negative regulation of keratinocyte apoptotic process (1); negative regulation of hepatocyte apoptotic process (8); negative regulation of cholangiocyte apoptotic process (3); negative regulation of granulosa cell apoptotic process (1); negative regulation of type B pancreatic cell apoptotic process (7)
Aspect: biological process
Evidence codes: IDA direct assay; IEA electronic annotation; IMP mutant phenotype; ISO sequence orthology; ISS sequence or structural similarity

Genes annotated directly (12):
- Cflar (CASP8 and FADD-like apoptosis regulator): involved in, IDA PMID:18314484
- Hmox1 (heme oxygenase 1): involved in, IMP PMID:22093310
- Itgb3bp (integrin subunit beta 3 binding protein): acts upstream of or within, ISO
- Mdk (midkine): involved in, ISS; IEA; ISO
- Mir182 (microRNA 182): involved in, ISO
- Mst1 (macrophage stimulating 1): acts upstream of or within, ISO
- Myc (MYC proto-oncogene, bHLH transcription factor): involved in, IMP PMID:22100782
- Npc1 (NPC intracellular cholesterol transporter 1): involved in, IMP PMID:22147702
- Nupr1 (nuclear protein 1, transcriptional regulator): involved in, ISS; IEA
- Pkhd1 (PKHD1 ciliary IPT domain containing fibrocystin/polyductin): involved in, IEA; ISO
- Ttpa (alpha tocopherol transfer protein): involved in, IDA PMID:22147702
- Yap1 (Yes1 associated transcriptional regulator): involved in, ISO

Further genes annotated to more specific terms (18):
Cartpt, Cast, Igf1, Igf1r, Krt8, Mir21, Mtor, Neurod1, Ngf, Pdx1, Pgr, Ppara, Prkaa1, Prkaa2, Rb1, Serpinb13, Srsf6, Wfs1
